regulation of heart rate
Drosophila melanogaster, Gene Ontology annotations

Any process that modulates the frequency or rate of heart contraction.

Identifier: GO:0002027
Synonyms: cardiac chronotropy; regulation of heart contraction rate; regulation of rate of heart contraction
Parent terms: is a regulation of heart contraction; is a regulation of biological quality
Child terms with annotated genes: circadian regulation of heart rate (3); negative regulation of heart rate (3); positive regulation of heart rate (3)
Aspect: biological process
Evidence codes: IMP mutant phenotype

Genes annotated directly (7):
- Acer (Angiotensin-converting enzyme-related): involved in, IMP PMID:24002232
- cac (cacophony): involved in, IMP PMID:16076631
- Ctr1A (Copper transporter 1A): involved in, IMP PMID:17573340
- KCNQ (KCNQ potassium channel): involved in, IMP PMID:17360457
- Nos (Nitric oxide synthase): involved in, IMP PMID:24231130
- Ork1 (Open rectifier K[+] channel 1): involved in, IMP PMID:16890525
- Psn (Presenilin): involved in, IMP PMID:21524270

Further genes annotated to more specific terms (9):
AstC, CCAP, Proc, Trhn, FMRFa, Ms, cyc, Clk, tim
